venous tributary occlusion of retina
Danio rerio, Alliance of Genome Resources disease annotations

An obstruction occurring within any of the branches of the central retinal vein.

Identifier: DOID:13514
Synonyms: branch retinal occlusion; Branch Retinal Vein Occlusion; Branch retinal vein thrombosis; BRVO; BRVT; BVO
Parent terms: is a retinal vein occlusion; is a retinal vascular occlusion
Evidence codes: IEA electronic annotation

Associated genes (3):
- itga2.2 (integrin subunit alpha 2, tandem duplicate 2): implicated via orthology, IEA based on ITGA2 (Hsa)
- itga2.3 (integrin, alpha 2 (CD49B, alpha 2 subunit of VLA-2 receptor), tandem duplicate 3): implicated via orthology, IEA based on ITGA2 (Hsa)
- serpinf1 (serpin peptidase inhibitor, clade F (alpha-2 antiplasmin, pigment epithelium derived factor), member 1): marker via orthology, IEA based on SERPINF1 (Hsa)
